Set: LAX1
Species: Homo sapiens
Database: Harmonizome dataset Pathway Commons Protein-Protein Interactions
Description: lymphocyte transmembrane adaptor 1.  (NCBI Entrez Gene Database, 54900)
Link: http://www.ncbi.nlm.nih.gov/gene/54900
Set type: interacting protein
Association: protein-protein associations from low-throughput or high-throughput protein-protein interaction data
Measurement: association by data aggregation

Genes (7):
GRAP2, GRB2, LCK, NDN, SYK, UBC, ZAP70
